GO term: thyroid hormone metabolic process
Species: Homo sapiens
Database: Gene Ontology annotations
Description: The chemical reactions and pathways involving any of the compounds secreted by the thyroid gland, largely thyroxine and triiodothyronine.
Identifier: GO:0042403
Synonyms: thyroid hormone metabolism
Parent terms: is a modified amino acid metabolic process; is a phenol-containing compound metabolic process; is a hormone metabolic process
Child terms with annotated genes: thyroid hormone generation (12); thyroid hormone catabolic process (3)
Aspect: biological process
Evidence codes: IBA biological aspect of ancestor; IDA direct assay; IEA electronic annotation; IGI genetic interaction

Genes annotated directly (11):
- CRYM (crystallin mu): involved in, IBA
- DIO1 (iodothyronine deiodinase 1): involved in, IBA; IEA
- DIO2 (iodothyronine deiodinase 2): involved in, IDA PMID:19651899; IBA; IEA
- DIO3 (iodothyronine deiodinase 3): involved in, IGI with SLC16A2 PMID:26305885; IBA
- IYD (iodotyrosine deiodinase): involved in, IDA PMID:25395621; IBA; IEA
- SLC16A2 (solute carrier family 16 member 2): acts upstream of, IGI with DIO3 PMID:26305885
- SULT1A1 (sulfotransferase family 1A member 1): involved in, IDA PMID:10199779
- SULT1A3 (sulfotransferase family 1A member 3): involved in, IDA PMID:10199779
- SULT1A4 (sulfotransferase family 1A member 4): involved in, IDA PMID:10199779
- SULT1B1 (sulfotransferase family 1B member 1): involved in, IDA PMID:9443824; IDA PMID:9463486; IEA
- SULT2A1 (sulfotransferase family 2A member 1): involved in, IDA PMID:10199779

Further genes annotated to more specific terms (10):
CPQ, CTSB, CTSK, DUOX1, DUOX2, FOXE1, SLC26A7, SLC5A5, TG, TPO
